# Echovirus E19 VP4

Organism: Homo sapiens
Source: Enrichr library Virus-Host PPI P-HIPSTer 2020
Set type: human proteins that interact, or are predicted to interact, with a virus or viral protein
Resource: http://phipster.org/

Genes (19):
SRC, SQSTM1, UBD, VCAM1, ATM, ACTB, NMT1, CUL3, GRB2, CXADR, UBC, STAT3, PFAS, STAT1, EIF2AK2, B2M, HLA-DMA, ACTA1, CD55
